G protein-coupled GABA receptor activity
Bos taurus, Gene Ontology annotations

Combining with the amino acid gamma-aminobutyric acid (GABA, 4-aminobutyrate) and transmitting the signal across the membrane by activating an associated G-protein; promotes the exchange of GDP for GTP on the alpha subunit of a heterotrimeric G-protein complex.

Identifier: GO:0004965
Synonyms: G-protein coupled GABA receptor activity
Parent terms: is a G protein-coupled receptor activity; is a GABA receptor activity
Aspect: molecular function
Evidence codes: IBA biological aspect of ancestor; IEA electronic annotation

Genes annotated directly (3):
- GABBR1 (gamma-aminobutyric acid type B receptor subunit 1): enables, IEA; IBA
- GABBR2 (gamma-aminobutyric acid type B receptor subunit 2): contributes to, IEA | enables, IEA
- GPR156 (G protein-coupled receptor 156): enables, IEA; IBA
